Transcription factor: ZNF629 (zinc finger protein 629)
Species: Homo sapiens
Database: ChEA3 tissue library, colon
Content: genes co-expressed with the factor in samples of this tissue

Co-expressed genes (300):
ADAM21, GAPDHS, GCSHP5, FGF11, CPSF1P1, ZFTA, BMS1, ZNF205, DFFBP1, FOXK2, DDN, TRMT44, FAM187A, ELOA, ALX3, C16orf46, LL22NC03-80A10.6, SKOR1, MANEAL, RP13-512J5.1, NEURL4, OR2C3, TGFBR3L, RP11-453E17.3, CSNK2A1,
RBFA, AC093724.2, CTD-2116N17.1, CSPG4P10, HCG9P5, PTCHD3P1, NOP14, FBXL19, MRPS31P4, KCNIP2, TUBGCP3, RP11-611O2.3, RAB40A, PDPR, SMURF2P1, RPL23AP64, RP11-403F21.4, CTD-2104P17.1, THUMPD3, C1QTNF3-AMACR, SERGEF, FKBP4, RP11-1280N14.3, RP11-894J14.5, ZKSCAN2,
FBP2, RP11-481A20.10, MTHFD1L, ZNF322, RP11-55J15.2, RP13-33H18.1, BEND3P3, SMO, AC010547.9, ETNK2, PRIM2, TSTD3P, ZNF337, ADSL, BCAN, CASP8AP2, KDM4A, ANKRD18EP, RAB28P5, ANKRD40, TCP10L, ADO, RP11-392E22.5, FAM91A1, TYW3,
PARG, PCBP2, OBI1, DUXAP8, RIOX1, KCNQ2, LBX2, FAM90A2P, RP11-98J23.2, HOXA6, DLG5, SSRP1, EHMT2, RP11-250H24.2, MAPK8IP1, SMIM10L2B, PDPK2P, TEX21P, RP11-64D22.5, NBEAP3, RNF2P1, PELI3, KLRA1P, RP11-23J9.6, CTC-459F4.6,
RP11-193F5.4, SCAMP1, RP11-551L14.8, CDRT15, MIPEPP3, BPIFB9P, TUBA3D, AC009120.3, STRIP1, CDK2, OR6E1P, ZFP41, AC213203.1, TBC1D14, RP11-402G3.3, RP11-23J9.7, AC010642.2, ATXN7L3B, TBC1D26, ST3GAL1P1, INCA1, SMIM10L2A, BMS1P22, FAM27B, RP11-50E11.2,
RP11-10K17.3, CHD4, HMGB1P35, RP11-553K23.2, GS1-259H13.13, ZNF48, POLR1E, UOX, SORD, BAHD1, RAB40AL, RP3-461F17.3, CCDC192, RP11-1415C14.4, FAM86HP, CCL27, MRGBP, NOMO1, PFN1P6, RP11-690I21.3, HNRNPU, CDIPTOSP, DNASE1L2, LINC03124, MC1R,
CHSY3, PRSS51, RP11-96L14.7, NPPA, AC092651.1, RP11-346J10.2, CSNK1A1P1, RP5-937E21.8, EIF4ENIF1, RP11-141C7.5, MAZ, PPP1R26, ZBTB12, BMS1P4, SUV39H1, FAM86FP, RP11-458D21.5, BMS1P3, RP11-330M2.4, BMS1P2, SAPCD1, KDM1A, RP11-27I1.4, TAF5L, COX7BP1,
AP002884.2, MED28P7, ALG10, RP11-214K3.25, LINC00674, KPNA6, CERS2, AC243587.1, HMGN2P5, LRRC37A6P, RP11-74M13.5, GTF3C1, RP4-631H13.6, RP4-614O4.11, SPTLC1P1, ACR, DCST1, NUS1P2, ULK4P2, NUPR2, HAUS5, CTC-250P20.2, AC073464.7, PFN1P3, SLC25A1P5,
RCL1, AC090958.5, GOLGA2P7, ACBD6, IFNWP19, GJA9, RP11-146B14.1, ST13, RPL13P6, RP11-113C12.4, ZNF883, E2F4, BRI3BP, ACKR5, FAM25A, ENPP7P4, RP11-119D9.4, YAP1, ENPP7P1, FAM91A3P, AC000095.12, EEF2KMT, PARP1, DNAJC9, BMS1P7,
SORD2P, RP11-266K4.1, GTF3C4, CTD-2547E10.6, DEXI, CTD-2313N18.7, RP11-369J21.13, BP-2171C21.2, PDZK1P1, ADAM20P1, RP5-875O13.6, RP3-465N24.5, TTC36, XX-FW81066F1.2, AC018804.6, RP11-343C2.9, KCNK4, TRAP1, ENPP7P2, TUBBP5, ERLEC1P1, OR8T1P, CTD-2083E4.5, ZFP90, OR5BK1P,
SMURF1, CR848007.2, LMNB2, CLDN34, CSPG4P11, GPR79P, USP5, NBPF1, RP3-511B24.5, ATG101, DEFB109D, PFN1P4, RP11-204M4.2, HMGN2P35, RP11-96C23.11, RP11-727A23.8, IFITM4P, AC130709.1, PARGP1, AC114737.3, TOMM40, RP11-403I13.4, OR2A1, MED27, RP11-303G3.6,
RP1-172N19.1, AC131097.4, RP11-84A14.6, HMGN2P38, RP11-403I13.9, CCDC150P1, ENPP7P7, PRC1, BTNL10P, RP11-885B4.2, RP11-1221G12.2, RP11-382B18.5, RP13-210D15.9, RP11-262H14.11, GLUD1P6, RP11-12A20.13, SLC6A17, BP-21264C1.1, RPSAP41, AC144568.4, XKR7, ZRANB1, RP11-100G15.12, PTP4A1P6, GUSBP4
